negative regulation of DNA-templated transcription initiation
Macaca mulatta, Gene Ontology annotations

Any process that stops, prevents, or reduces the frequency, rate or extent of DNA-templated transcription initiation.

Identifier: GO:2000143
Synonyms: negative regulation of DNA-dependent transcription, initiation; negative regulation of DNA-templated transcription, initiation; negative regulation of initiation of DNA-dependent transcription; negative regulation of transcription initiation, DNA-dependent
Parent terms: is a negative regulation of DNA-templated transcription; is a regulation of DNA-templated transcription initiation
Regulates: negatively regulates DNA-templated transcription initiation
Child terms with annotated genes: negative regulation of transcription initiation by RNA polymerase II (8)
Aspect: biological process
Evidence codes: IEA electronic annotation

Genes annotated directly (1):
- THRA (thyroid hormone receptor alpha): involved in, IEA

Further genes annotated to more specific terms (7):
HEY2, ZNF451, SIN3A, SIN3B, NCOR2, MYC, NCOR1
